Organism: Homo sapiens
Source: Human Phenotype Ontology gene annotations

Genes with this phenotype in their diseases (4):
- DCLRE1C (DNA cross-link repair 1C): Omenn syndrome (OMIM:603554, 1/1)
- DMRT2 (doublesex and mab-3 related transcription factor 2): spondylocostal dysostosis 7 (OMIM:621523, 1/1)
- RAG1 (recombination activating 1): Omenn syndrome (OMIM:603554, 1/1)
- RAG2 (recombination activating 2): Omenn syndrome (OMIM:603554, 1/1)

Phenotype: Absent circulating T cells
Absence of detectable circulating T cells, commonly characterized as CD3+ lymphocytes, in the blood. These may include both TCR alpha/beta and gamma/delta T cells. Usually, less than 50 T cells per microlitre is considered to be an absence.
Identifier: HP:0025805
Parent terms: is a Abnormal total T cell number
